Organism: Homo sapiens
Source: Harmonizome dataset HMDB Metabolites of Enzymes
Set type: metabolite
Association: protein-metabolite associations by manual literature curation
Measurement: association by literature curation

Genes (8):
- ACP6 (acid phosphatase 6, lysophosphatidic)
- AGK (acylglycerol kinase)
- ENPP6 (ectonucleotide pyrophosphatase/phosphodiesterase 6)
- LIPE (lipase E, hormone sensitive type)
- MGLL (monoglyceride lipase)
- MOGAT1 (monoacylglycerol O-acyltransferase 1)
- MOGAT2 (monoacylglycerol O-acyltransferase 2)
- MOGAT3 (monoacylglycerol O-acyltransferase 3)

Gene set: MG(22:5(7Z,10Z,13Z,16Z,19Z)/0:0/0:0)
Link: http://www.hmdb.ca/metabolites/HMDB11586
